Kinase: BRAF (B-Raf proto-oncogene, serine/threonine kinase)
Organism: Homo sapiens
Source: KEA3, mentha library
Content: binding partners from mentha

Interacting proteins (64):
AKT1, YWHAH, RPS6KA2, MAPKAPK3, PRKCE, MAP2K2, MAP2K1, FBP1, MAP3K1, RAP1GAP, FKBPL, KRAS, BAD, CCDC88A, FNIP1, RAF1, LIMK1, RAP1A, PRKCA, FNIP2, KSR1, RNF149, BRAF, YWHAQ, LIPF,
IQGAP1, OIP5, MAPK3, ZNF510, HSPA8, PAK2, YWHAE, YWHAG, CDC37, ARAF, TRAF3, HSPA5, HSPA1A, CYLD, HSP90AB1, HSP90AA1, HSPA1B, MAPK1, HSD17B3, TERF1, RPTOR, ARMCX3, MRAS, KSR2, PHKB,
TIMM50, FBXW7, HSPA9, HRAS, CTSV, NRAS, ZNF189, SFN, KCNC4, RPS6KB2, YWHAB, YWHAZ, NEDD4L, DELE1
